# SNU620

Organism: Homo sapiens
Source: Harmonizome dataset CCLE Cell Line Gene Expression Profiles
Set type: cell line
Association: gene-cell line associations by differential expression of gene across cell lines
Measurement: gene expression by microarray

Human gastric cancer cell line. (BRENDA Tissue and Enzyme Source Ontology, BTO_0005171)

High expression (340):
PGC FRS3 TAF8 TRIM24 SNTN TRERF1 C6orf132 ATP6V0A4 MRPS10 CA13 LAPTM4A CAPZA2 TOMM6 LYZ RASEF SDC1 MED20 OLFM4 TPPP3 LINC02905 ODAM FUT2 ABO ZDHHC1 LYSMD4
BYSL HDHD3 WDR35 CRLS1 C1GALT1 PIP5K1B ANXA10 TMC5 LINC00342 CXCL17 ST7-OT4 C20orf202 ZNF252P-AS1 SMPX APOBEC2 KCNE3 ST7-AS1 REPS2 CTSE CDC42EP5 PRR15L TTPA ARHGAP12 DMBT1 BPIFB1
ZNF816 TPPP EPHX2 LENG9 PTPRH CEMIP2 DENND4C SMC5 C8B DUSP18 MET TBX4 UBR4 ZNF701 OTC ANKRD40CL ARSD SPATA6L TRAK1 RNF43 AGR3 DHDH UNC5CL ADH1C TM9SF3
AK3 KCNQ1 GBA2 ZNF233 PRR15 VSIG2 QNG1 CYP3A5 TMC4 ZNF468 GUCA1B NEK6 SLC28A3 TMEM74B REG1A SLC9A2 THRA MOB3B WDR31 CCND3 PBLD CLDN18 TMPRSS2 GATA4 FAM177A1
IFT172 EXPH5 SCML1 SIRT1 VSIG1 TRAPPC6A ADH1A RETSAT C9orf152 RAB11FIP1 TMEM213 DNAH6 TSC22D1-AS1 FBXO25 KIAA1671 SPMIP6 LOC100506351 PPP1R36 CIMIP2C FRAT2 POF1B ZNF137P FMO5 CDC14B RAD54B
ANKMY2 CCDC121 ZNF112 RNASE4 SERPINB6 ETHE1 LACTB2 RAVER2 HSDL2 LOC100507283 PIWIL2 IYD NRARP SACK1E ZNF554 PTGER2 GPCPD1 HSD11B2 C2CD4A TJP2 ACSL5 PPM1N CYP2C18 SLC35E4 REG3A
ADD3 GATM CYP3A43 TTC39B DAPK2 FOXA3 TRNP1 ZNF230 ZNF572 MYH4 GOLM1 CBLC ZNF223 ZG16B PAQR8 OSBPL7 DKK4 GMDS FBXO34 CISD3 EEPD1 WWP1 AKAP1 ZNF320 FYRD1
GOLGA1 ZNF226 CCDC25 GOSR1 SULT2A1 CORO2A ZNF526 PRSS3 HNF4G NT5DC1 ZNF189 DIP2C-AS1 COLCA1 RALGAPA2 CEACAM1 XK EQTN CCDC170 ZNF706 FOXQ1 SETD3 SPINK1 SP5 C9orf85 LOC113230
ZNF160 SIAE NOS3 TEKT5 TMEM141 PPARGC1A LOC100129034 ESAM ZNF600 SULT1B1 GABRA4 GLYCTK ALAD CYP2C9 AUH PPP2R2A PIK3C2G NDRG2 NOSTRIN EPHB4 POU2AF2 RNF183 ZBTB45 SLC35D2 DPP7
SLK DNAJC12 ANKRD18A C9orf43 TRIM7 DEGS2 SVOPL ZNF304 SLC31A1 ALDH4A1 GPX2 HABP2 UTS2 CYP4F12 MUC7 CYSTM1 PLS1 PLA2G10 AGPAT2 IQGAP3 EHHADH CDS1 KIF16B LOC100272217 STX17
PPP1R26 SLC26A9 MYO15B SLC40A1 PCDHB15 ELP3 SMAGP TNFRSF11A PDE4C KHNYN ATP10B AADAC DCAF10 SPOUT1 CLDN12 GSTM4 SPIRE2 KIF26A BTBD16 ZNF264 HABP4 CEACAM5 SLC5A1 ARHGAP44 GSKIP
IARS1 ENTREP1 FUT9 ZNF239 ACOT11 THEM6 SURF6 TCIM TRIM31 ADH6 MUC17 ZNF524 PRAP1 CNDP1 CA3 ACBD5 PCK1 NR1I2 SERPINB1 ZNF551 FERMT1 PHETA1 NHERF4 BSPRY CPD
STK39 PAGE4 IGSF9B TMEM87B MYBPC1 CA9 ACAD10 EEIG1 ZNF784 RIPK3 RBCK1 SELENOW ZNF587B ANG AHCYL2 PRDM16 POU2AF3 DMTN DCTN6 EPS8L3 ST6GALNAC1 TMEM64 RAB11FIP4 SLC25A25 PPARA
SLCO1B3 AK7 IDNK SLC71A2 CES2 PLEKHH1 ZNF805 SLC44A1 KLHL9 ZNF234 AGR2 ANP32B URM1 PSMA5 BCL2L14

Low expression (330):
PIGA, PPP2CA, TEX26-AS1, KIFAP3, CCL22, APC, TXNDC2, NSUN5, LOC648987, CASS4, HSPA4, ROPN1L, SLIT1, HLTF, RRAGB, MACROH2A1, SLC5A5, DCP2, IL17F, MRPS30, KLHL1, TRAV39, PGGT1B, SPATA46, TREML3P,
SSUH2, HSD17B12, H4C1, EGR4, LOC100507006, GRIK1-AS2, NANP, SNX19, CCL19, MTCL2, CACNA2D1, PRNP, DDHD1, LOC149373, ODF2L, SRP19, LOC340357, ZKSCAN4, ITM2C, TRIB3, IGLV3-1, CCL18, ITIH1, CPLANE1, SNX2,
KIAA1586, LRIF1, ATP13A5, HTRA3, TXNDC15, IGDCC3, USP29, PXYLP1, ZNF544, IL16, CHI3L1, ZNF750, HINT1, FILIP1, PJA2, FCER1A, RPP30, GAMT, C5orf15, LUZP2, SSMEM1, SLC26A8, BBS10, FER, OGFRL1,
AFF4, EDNRA, AKAIN1, ST3GAL4, C19orf47, PSD2, LOC100505474, MLYCD, TSGA13, RCVRN, WASF1, APC2, ELOVL5, NIM1K, CLEC3A, MARCHF8, RHOBTB3, ZCCHC10, GARIN4, TNN, BACH2, SNED1, GPR153, RLN3, PRRC1,
ADORA2A-AS1, LOC100130502, TUBB4A, JMY, CTSG, ABCD1, ATP12A, MAPRE3, TTC36, CDC42SE2, SACS, TTC7B, YWHAH-AS1, CCER1, TNFSF18, ZNF625, WT1-AS, GGACT, IL38, LOC729173, CERCAM, CHD1, HAAO, IGKV1D-8, GLP1R,
MAP4K2, FADS1, GTSE1-DT, SAR1B, FGA, RPL13AP17, KLHL5, ARB2A, OR12D2, FGR, PHAX, CHIC1, SDHAF3, SCEL, COMMD10, HECW1, PATE2, C6orf15, GPR32, ZNF479, BEX3, LRRC8C, RASSF9, CSF3R, CADM3,
MARCHF4, AJAP1, GDF5, SCN4A, PER1, OR10J1, PMCHL1, GARIN1B, SEC24A, SLC46A1, CD6, MAP10, DSCAM, NOBOX, LOC100129098, DDX46, LOC100506858, FAM24B, MRPS6, GCM1, SNHG28, SLC25A46, LYSMD3, UMODL1, A2M,
ZNRD2, HIF3A, NTNG2, POU3F3, HCN1, LAYN, C1orf216, CACNA1G, KLHL3, QKI, PKD1L2, ITGA8, ALDH5A1, CIB2, TMEM198, MAPKBP1, TNXB, ZC3H7A, OLFM1, GHRL, HHIPL2, ATG12, PLVAP, TF, RIOK2,
EFNB3, XTBD1, MAGED1, EIF5A, GNG4, KRTAP4-11, TIGD7, PRR35, GALNT13, PTGDS, LLGL1, KLF15, SH2D6, CCL13, NICOL1, ACADM, FAM117A, LOC100506797, PPP4R1L, FADS3, RNF130, TMEM59L, CAMLG, MLLT11, IRS2,
ADAM22, CFAP221, PSG5, HOXD3, PRKACB, PDZD4, DRAP1, SOX11, ACTN2, SKP1, C3P1, LPA, EBF2, GFI1B, PKIG, MPP1, KIAA0319, SLC2A6, SLC36A4, SPATC1, CD79A, PGBD1, C16orf78, AKR1E2, CCNYL2,
SMAD5, LDHB, PNMA3, TMEM100, TEX38, SLC26A4, DPYSL5, SEPTIN12, EMX2OS, NKX2-5, DENND2A, FSIP1, TBC1D26, SERPINB3, SMOC1, MAN1C1, SCN3B, ADAMTS18, GUCY2D, GNPDA2, CX3CL1, SAXO1, CHST10, FKBP10, NR3C1,
GFRA2, RAPGEF6, SLIT2-IT1, PNPLA2, OTOF, HYCC1, LUZP4, CCDC184, LOC284600, AMBN, MOV10L1, PYGL, DUSP23, GFRA4, SLC4A7, STARD3NL, MFSD1, TRIM55, TCEAL4, CALCRL, SLC6A12, FBXL17, EVC2, RCOR2, ADCY2,
KLF12, SHISA3, VPS35L, PADI2, CD200, C14orf180, GUSBP5, DNMT3A, ANP32CP, POPDC1-AS1, GJD2, KLHDC8B, LINC01618, PPP2R2D, TESK2, MACROH2A2, HLA-DOA, FANCD2OS, PLPPR5, HUS1B, PDGFRB, LOC541472, FAM178B, DLX4, ZNF75A,
NOVA2, MYO5A, LINC00471, TBCEL, ZNF287
